Organism: Rattus norvegicus
Source: Alliance of Genome Resources disease annotations
Evidence codes: IEA electronic annotation

Associated genes (1):
- Galnt2 (polypeptide N-acetylgalactosaminyltransferase 2): implicated via orthology, IEA based on GALNT2 (Hsa)

Disease: congenital disorder of glycosylation type IIt
A congenital disorder of glycosylation type II that is characterized by global developmental delay, poor overall growth, severely impaired intellectual development with absent language, and behavioral abnormalities and that has material basis in homozygous mutation in the GALNT2 gene on chromosome 1q41.
Identifier: DOID:0051049
Synonyms: CDG2T; CDG IIt; CDGIIt
Parent terms: is a congenital disorder of glycosylation type II; is a autosomal recessive disease
